# trehalose catabolic process

Organism: Saccharomyces cerevisiae S288C
Source: Gene Ontology annotations
Aspect: biological process
Evidence codes: IBA biological aspect of ancestor; IDA direct assay; IEA electronic annotation; IMP mutant phenotype; RCA reviewed computational analysis

The chemical reactions and pathways resulting in the breakdown of trehalose, a disaccharide that consists of two molecules of glucose and is isomeric with sucrose.

Genes annotated directly (3):
- ATH1 (alpha,alpha-trehalase ATH1): involved in, IMP PMID:7502577; IDA PMID:8764988; IMP PMID:8764988; IBA; 1 more
- NTH1 (alpha,alpha-trehalase NTH1): involved in, IDA PMID:22320399; IMP PMID:23597844; IDA PMID:29087344; IEA; 2 more
- NTH2 (alpha,alpha-trehalase NTH2): involved in, IMP PMID:18065618; IEA; IBA

Identifier: GO:0005993
Synonyms: mycose catabolic process; mycose catabolism; mykose catabolic process; mykose catabolism; trehalose breakdown; trehalose catabolism
Parent terms: is a trehalose metabolic process; is a disaccharide catabolic process
